Organism: Homo sapiens
Source: Enrichr library PFOCR Pathways 2023
Set type: genes read from a pathway figure of a published paper
Resource: https://pfocr.wikipathways.org/

Genes (12):
SMAD2, TGFB3, SOX2, SMAD3, CCN2, TGFB2, TBR1, COIL, TGIF1, MMP12, TGFB1, MMP9

Gene list: PMC7905009 F3
Study: PMC7905009
